# BUB1B (BUB1 mitotic checkpoint serine/threonine kinase B)

Organism: Homo sapiens
Source: KEA3, mentha library
Content: binding partners from mentha

Interacting proteins (95):
PPP2R5A, KAT2B, AJUBA, CENPE, DAXX, PSMD6, RPL39P5, MIS12, BAG2, HSPA8, NEK2, PTTG1, PSMA4, HDAC2, TRIP13, PNMA2, ZWINT, EEF2, HDAC1, SNW1, PARP1, AP3B1, BUB3, TUBB, SIRT2,
BUB1B, CDC5L, UGP2, SUMO1, CDC27, APC, AP1B1, HDAC4, DNMBP, ANAPC7, NSL1, UBR5, CDC16, CDC20, MAD2L1, TYW3, AP2B1, ANAPC2, UBC, CD14, AURKB, ANAPC1, SGO1, PLK3, ANAPC5,
CERK, PPP4R3A, PSMB5, MXI1, MDM2, FZR1, SNCG, BRCA2, HDAC3, MED4, TRIM33, BUB1, RAE1, MTREX, PSMA6, ANAPC4, HSPH1, ANAPC16, ZFC3H1, UBE2C, PRKCSH, TP73, AP4B1, MAD2L1BP, CDC23,
BTRC, RPL39, COMMD4, CCT2, GANAB, PSMA3, CDC26, NUF2, CCNA2, NDC80, PMF1, EP300, ANAPC10, KAT2A, DSN1, PLK1, HSPB1, KNL1, SLC25A24, HDAC5
